Organism: Rattus norvegicus
Source: Alliance of Genome Resources disease annotations
Evidence codes: IEA electronic annotation

Associated genes (2):
- Psmb5 (proteasome 20S subunit beta 5): implicated via orthology, IEA based on PRE2 (Sce)
- Psmb8 (proteasome 20S subunit beta 8): implicated via orthology, IEA based on PRE2 (Sce), PSMB8 (Hsa)

Disease: proteasome-associated autoinflammatory syndrome 1
A proteasome-associated autoinflammatory syndrome that is characterized by early childhood onset of annular erythematous plaques on the face and extremities with subsequent development of partial lipodystrophy and laboratory evidence of immune dysregulation and that has material basis in homozygous or compound heterozygous mutation in the PSMB8 gene on chromosome 6p21. Digenic forms of PRAAS1 can be caused by heterozygous mutation in the PSMB8 gene and heterozygous mutation in either the PSMA3 gene on chromosome 14q23 or in the PSMB4 on chromosome 1q21.
Identifier: DOID:0050553
Synonyms: ALDD; autoinflammation, lipodystrophy, and dermatosis syndrome; CANDLE; chronic atypical neutrophilic dermatosis with lipodystrophy and elevated temperature syndrome; JMP syndrome; joint contractures, muscular atrophy, microcytic anemia, and panniculitis-induced lipodystrophy
Parent terms: is a autosomal recessive disease; is a proteasome-associated autoinflammatory syndrome; is a digenic disease
